sensory perception of mechanical stimulus
Caenorhabditis elegans, Gene Ontology annotations

The series of events required for an organism to receive a sensory mechanical stimulus, convert it to a molecular signal, and recognize and characterize the signal. This is a neurological process.

Identifier: GO:0050954
Synonyms: mechanosensory perception; perception of mechanical stimulus
Parent terms: is a sensory perception
Child terms with annotated genes: sensory perception of sound (4); detection of mechanical stimulus involved in sensory perception (11); sensory perception of touch (14)
Aspect: biological process
Evidence codes: IBA biological aspect of ancestor; IMP mutant phenotype

Genes annotated directly (4):
- osm-6 (Intraflagellar transport protein 52 C-terminal domain-containing protein): involved in, IMP PMID:8460126
- unc-97 (LIM domain-containing protein unc-97): involved in, IMP PMID:9885243
- Y97E10AL.1 (Protein stum homolog): involved in, IBA
- Y51H7BR.7 (Protein stum homolog): involved in, IBA

Further genes annotated to more specific terms (18):
- alr-1 (Homeobox ARX homolog alr-1)
- hum-6 (Unconventional myosin heavy chain 6)
- lhfp-4 (Lipoma HMGIC fusion partner-like 3 protein)
- lin-10 (Protein lin-10)
- mec-1 (BPTI/Kunitz inhibitor domain-containing protein;CRE-MEC-1 protein;Papilin)
- mec-10 (Degenerin mec-10)
- mec-12 (Detyrosinated tubulin alpha-3 chain)
- mec-14 (NADP-dependent oxidoreductase domain-containing protein)
- mec-15 (F-box/WD repeat-containing protein mec-15)
- mec-18 (AMP-binding domain-containing protein)
- mec-2 (Band 7 domain-containing protein;Mechanosensory protein 2)
- mec-4 (Degenerin mec-4)
- mec-6 (Mechanosensory abnormality protein 6)
- mec-7 (Tubulin beta-1 chain)
- mec-9 (Kunitz/Bovine pancreatic trypsin inhibitor domain protein)
- pkc-1 (Protein kinase C;Protein kinase C-like 1B)
- Y46E12A.3 (Glutaredoxin domain-containing protein)
- Y67D8C.22 (G_PROTEIN_RECEP_F1_2 domain-containing protein;LMBR1-like membrane protein)
